Organism: Homo sapiens
Source: DGIdb

Targets (8):
- PTGER1 (prostaglandin E receptor 1): agonist; GuideToPharmacology
- PTGER3 (prostaglandin E receptor 3): agonist; GuideToPharmacology
- PPARG (peroxisome proliferator activated receptor gamma): TEND, TdgClinicalTrial
- PTGER2 (prostaglandin E receptor 2): agonist; GuideToPharmacology
- P2RY12 (purinergic receptor P2Y12): TEND, TdgClinicalTrial
- PTGDR (prostaglandin D2 receptor): agonist; GuideToPharmacology
- PTGER4 (prostaglandin E receptor 4): agonist; GuideToPharmacology
- PTGIR (prostaglandin I2 receptor): agonist; ChEMBL, GuideToPharmacology, TTD

Compound: TREPROSTINIL
